Organism: Xenopus tropicalis
Source: Alliance of Genome Resources disease annotations
Evidence codes: IEA electronic annotation

Associated genes (3):
- cst8 (cystatin-C): implicated via orthology, IEA based on CST3 (Hsa)
- LOC100498318 (cystatin-like): implicated via orthology, IEA based on CST3 (Hsa)
- XB990108 (cystatin-like): implicated via orthology, IEA based on CST3 (Hsa)

Disease: autosomal dominant adult-onset leukodystrophy without amyloid angiopathy
A leukodystrophy characterized by adult onset of variable neurologic symptoms, including recurrent hemiplegic migraine associated with transient focal deficits, progressive motor abnormalities, and cognitive decline; brain imaging changes involving the deep cerebral white matter, posterior limb of the internal capsule, middle cerebellar peduncles, cerebral peduncles, and globus pallidus; micro- to macrocystic degeneration and cystatin C aggregates in the neuropil; and decreased cystatin C levels in serum and cerebrospinal fluid that has material basis in heterozygous mutation in the CST3 gene on chromosome 20p11.
Identifier: DOID:0070788
Synonyms: ADLDWA
Parent terms: is a autosomal dominant disease; is a leukodystrophy
